Disease: Fanconi anemia complementation group D1
Species: Xenopus laevis
Database: Alliance of Genome Resources disease annotations
Description: A Fanconi anemia that has material basis in homozygous or compound heterozygous mutation in the BRCA2 gene on chromosome 13q13.
Identifier: DOID:0111089
Synonyms: FAD1; FANCD1
Parent terms: is a autosomal recessive disease; is a Fanconi anemia
Evidence codes: IEA electronic annotation

Associated genes (1):
- brca2.L (BRCA2, DNA repair associated L homeolog): implicated via orthology, IEA based on BRCA2 (Hsa)
